Cell type: Clara cells, Lung
Species: Homo sapiens
Database: singleCellBase
Papers: Single-cell RNA sequencing reveals heterogeneous tumor and immune cell populations in early-stage lung adenocarcinomas harboring EGFR mutations
Tissue: Lung

Markers, PMID 33144684 (3):
- SCGB3A1 (secretoglobin family 3A member 1)
- SCGB1A1 (secretoglobin family 1A member 1)
- SCGB3A2 (secretoglobin family 3A member 2)
